Organism: Bos taurus
Source: Gene Ontology annotations
Aspect: cellular component
Evidence codes: IBA biological aspect of ancestor; IEA electronic annotation; ISS sequence or structural similarity

Genes annotated directly (4):
- AP4E1: part of, IEA
- AP4S1: part of, ISS; IEA
- AP4B1: part of, IEA
- AP4M1: part of, ISS; IBA

GO term: AP-4 adaptor complex
An AP-type membrane coat adaptor complex that consists of beta4, epsilon, mu4 and sigma4 subunits and is found associated with membranes in the trans-Golgi network; it is not clear whether AP-4 forms clathrin coats in vivo.
Identifier: GO:0030124
Parent terms: is a AP-type membrane coat adaptor complex
